# MFNG

Organism: Homo sapiens
Source: miEAA, NPInter mature

microRNAs (9):
hsa-miR-129-2-3p, hsa-miR-129-5p, hsa-miR-18a-3p, hsa-miR-18b-5p, hsa-miR-195-3p, hsa-miR-424-5p, hsa-miR-4735-5p, hsa-miR-488-3p, hsa-miR-503-3p
